Organism: Homo sapiens
Source: DrugCentral

Targets (12):
- ABCB11 (ATP binding cassette subfamily B member 11): pIC50 4.13; transporter
- ADRA2A (adrenoceptor alpha 2A): pKi 6.845; gpcr
- ADRA2B (adrenoceptor alpha 2B): pKi 6.857; gpcr
- ADRA2C (adrenoceptor alpha 2C): pKi 6.767; gpcr
- CYP2A6 (cytochrome P450 family 2 subfamily A member 6): pKi 6.7; enzyme
- CYP2B6 (cytochrome P450 family 2 subfamily B member 6): inhibitor; pIC50 6.7; enzyme
- CYP2C19 (cytochrome P450 family 2 subfamily C member 19): pIC50 6.175; enzyme
- CYP2D6 (cytochrome P450 family 2 subfamily D member 6 (gene/pseudogene)): pIC50 5.201; enzyme
- P2RY12 (purinergic receptor P2Y12): antagonist; mechanism of action; gpcr
- PTGS1 (prostaglandin-endoperoxide synthase 1): pIC50 4.28; enzyme
- PTGS2 (prostaglandin-endoperoxide synthase 2): pIC50 4.33; enzyme
- SIGMAR1 (sigma receptor chaperone 1): pKi 6.747; membrane receptor

Compound: ticlopidine
